Organism: Homo sapiens
Source: Gene Ontology annotations
Aspect: biological process
Evidence codes: IDA direct assay; IEA electronic annotation; IMP mutant phenotype; ISS sequence or structural similarity

Genes annotated directly (7):
- BMAL1 (basic helix-loop-helix ARNT like 1): involved in, IDA PMID:23229515; ISS; IEA
- BMAL2 (basic helix-loop-helix ARNT like 2): involved in, IDA PMID:12738229; ISS; IEA
- CLOCK (clock circadian regulator): involved in, IDA PMID:12738229; IDA PMID:23229515; IEA
- FBXW11 (F-box and WD repeat domain containing 11): involved in, ISS
- MTNR1B (melatonin receptor 1B): involved in, IEA
- RORC (RAR related orphan receptor C): involved in, ISS
- THRAP3 (thyroid hormone receptor associated protein 3): involved in, IMP PMID:24043798

Genes annotated directly: involved in, ISS; IEA (4):
- BTRC (beta-transducin repeat containing E3 ubiquitin protein ligase)
- KAT5 (lysine acetyltransferase 5)
- NKX2-1 (NK2 homeobox 1)
- RORA (RAR related orphan receptor A)

Complexes and other annotated entities (2):
- CLOCK-BMAL1 transcription complex: involved in, IDA PMID:23229515
- CLOCK-BMAL2 transcription complex: involved in, IDA PMID:12738229

Further genes annotated to more specific terms (8):
- ADORA2A (adenosine A2a receptor)
- CRH (corticotropin releasing hormone)
- GHRH (growth hormone releasing hormone)
- GHRHR (growth hormone releasing hormone receptor)
- GHRL (ghrelin and obestatin prepropeptide)
- NLGN1 (neuroligin 1)
- NPS (neuropeptide S)
- PTGER1 (prostaglandin E receptor 1)

GO term: positive regulation of circadian rhythm
Any process that activates or increases the frequency, rate or extent of a circadian rhythm behavior.
Identifier: GO:0042753
Synonyms: up regulation of circadian rhythm; up-regulation of circadian rhythm; upregulation of circadian rhythm
Parent terms: is a regulation of circadian rhythm; is a positive regulation of biological process
Regulates: positively regulates circadian rhythm
Child terms with annotated genes: positive regulation of circadian sleep/wake cycle, wakefulness (4); positive regulation of circadian sleep/wake cycle, sleep (5)
